Gaucher's disease perinatal lethal
Rattus norvegicus, Alliance of Genome Resources disease annotations

A Gaucher's Disease characterized by perinatal lethality and rapid progression of neurological deterioration that has material basis in homozygous or compound heterozygous mutation in the GBA1 gene on chromosome 1q22.

Identifier: DOID:0110960
Synonyms: Gaucher disease, collodion type; Gaucher disease, fetal; GAUCHER DISEASE, PERINATAL LETHAL
Parent terms: is a Gaucher's disease
Evidence codes: IEA electronic annotation

Associated genes (1):
- Gba1 (glucosylceramidase beta 1): implicated via orthology, IEA based on GBA1 (Hsa)
